Phenotype: tunicamycin response variant
Species: Caenorhabditis elegans
Database: WormBase phenotype annotations
Description: Animals exhibit variations in the response to the addition of tunicamycin compared to that observed in control animals. Tunicamycin induces the unfolded protein response.
Identifier: WBPhenotype:0000359
Parent terms: is a drug response variant
Child terms with annotated genes: tunicamycin hypersensitive (21); tunicamycin resistant (5)

Genes whose perturbation gives this phenotype (6):
- ire-1 (Serine/threonine-protein kinase;non-specific serine/threonine protein kinase): (RNAi) WBPaper00030877; (RNAi) WBPaper00005036
- rars-1 (putative arginine--tRNA ligase, cytoplasmic): (allele) WBPaper00032521
- crp-1 (Cdc-42 Related Protein): (RNAi) WBPaper00031857
- xbp-1 (X-box-binding protein 1): (RNAi) WBPaper00030877; (RNAi) WBPaper00005044; (RNAi) WBPaper00005036
- cdc-48.1 (Transitional endoplasmic reticulum ATPase homolog 1): (RNAi) WBPaper00031857
- unc-13 (Phorbol ester/diacylglycerol-binding protein unc-13;Protein kinase C): (allele) WBPaper00042524

Further genes annotated to more specific terms (20):
atf-6, atm-1, C06A1.9, cnx-1, crt-1, dnj-7, ero-1, F08B1.8, kgb-1, mdt-15, pek-1, pmk-1, rnf-121, sams-1, shc-1, smut-1, uggt-1, uggt-2, vhp-1, Y32F6B.5
